Organism: Candida albicans SC5314
Source: Gene Ontology annotations
Aspect: molecular function
Evidence codes: IBA biological aspect of ancestor

Genes annotated directly (2):
- PMC1 (calcium-transporting ATPase): enables, IBA
- PMR1 (Ca(2+)/Mn(2+)-transporting P-type ATPase): enables, IBA

GO term: P-type calcium transporter activity
Enables the transfer of a solute or solutes from one side of a membrane to the other according to the reaction: ATP + H2O + Ca2+(in) = ADP + phosphate + Ca2+(out).
Identifier: GO:0005388
Synonyms: ATP-dependent calcium transmembrane transporter activity; calcium transmembrane transporter activity, phosphorylative mechanism; calcium transporting ATPase activity; calcium-transporting ATPase activity
Parent terms: is a calcium ion transmembrane transporter activity; is a P-type ion transporter activity; is a ATPase-coupled monoatomic cation transmembrane transporter activity
